Organism: Mus musculus
Source: CellMarker 2.0
Tissue: Small intestine
Condition: normal

Marker genes (3):
- Claudin-4: experiment (PMID 24603700)
- Epcam (epithelial cell adhesion molecule): experiment (PMID 31618654)
- Krt8 (keratin 8): experiment (PMID 31618654)

Cell type: Epithelial cell, Small intestine
Cell Ontology: CL:0000066
Papers: Enteroendocrine cells are specifically marked by cell surface expression of claudin-4 in mouse small intestine. PloS one 2014 (PMID 24603700) | Transcriptional atlas of intestinal immune cells reveals that neuropeptide α-CGRP modulates group 10 innate lymphoid cell responses. Immunity 2019 (PMID 31618654)
